nucleolus organizer region
Homo sapiens, Gene Ontology annotations

A region of a chromosome where nucleoli form during interphase, and where genes encoding the largest rRNA precursor transcript are tandemly arrayed.

Identifier: GO:0005731
Synonyms: NOR; nucleolus organiser region
Parent terms: is a nucleolar chromatin
Aspect: cellular component
Evidence codes: IDA direct assay

Genes annotated directly (1):
- SIRT7 (sirtuin 7): located in, IDA PMID:19174463
